Organism: Saccharomyces cerevisiae S288C
Source: Saccharomyces Genome Database phenotype annotations (part 2 of 3)

Genes whose perturbation gives this phenotype, continued:
- AIM21 (Aim21p): null, heterozygous diploid, competitive growth PMID:22356628
- DFG5: null, heterozygous diploid, competitive growth PMID:22356628
- IMA5: null, heterozygous diploid, competitive growth PMID:22356628
- ATP22: null, heterozygous diploid, competitive growth PMID:22356628
- BLI1: null, heterozygous diploid, competitive growth PMID:22356628
- KTI12: null, heterozygous diploid, competitive growth PMID:22356628
- USV1: null, heterozygous diploid, competitive growth PMID:22356628
- MPC3: null, heterozygous diploid, competitive growth PMID:22356628
- YGL088W: null, heterozygous diploid, competitive growth PMID:22356628
- MAE1: null, heterozygous diploid, competitive growth PMID:22356628
- GAA1: null, heterozygous diploid, competitive growth PMID:22356628
- RMT2 (protein-arginine N5-methyltransferase): null, heterozygous diploid, competitive growth PMID:22356628
- MRX7: null, heterozygous diploid, competitive growth PMID:22356628
- KAR4: null, heterozygous diploid, competitive growth PMID:22356628
- YJU3: null, heterozygous diploid, competitive growth PMID:22356628
- PIC2: null, heterozygous diploid, competitive growth PMID:22356628
- YJL213W (uncharacterized protein): null, heterozygous diploid, competitive growth PMID:22356628
- HEM14: null, heterozygous diploid, competitive growth PMID:22356628
- YNR048W: null, heterozygous diploid, competitive growth PMID:22356628
- YDR220C: null, heterozygous diploid, competitive growth PMID:22356628
- GCN5: null, heterozygous diploid, competitive growth PMID:22356628; reduction of function, systematic mutation set, glucose (0.2%) PMID:34663920
- YIL108W: null, heterozygous diploid, competitive growth PMID:22356628
- TPO4 (Tpo4p): null, heterozygous diploid, competitive growth PMID:22356628
- SWR1: null, heterozygous diploid, competitive growth PMID:22356628
- SWM2: null, heterozygous diploid, competitive growth PMID:22356628
- IDH1: null, heterozygous diploid, competitive growth PMID:22356628
- YER137C (uncharacterized protein): null, heterozygous diploid, competitive growth PMID:22356628
- RPL8B: null, heterozygous diploid, competitive growth PMID:22356628
- YDL199C: null, heterozygous diploid, competitive growth PMID:22356628
- SSA4: null, heterozygous diploid, competitive growth PMID:22356628
- STP1: null, heterozygous diploid, competitive growth PMID:22356628
- NQM1: null, heterozygous diploid, competitive growth PMID:22356628
- MSL1: null, heterozygous diploid, competitive growth PMID:22356628
- PEX6 (AAA family ATPase peroxin 6): null, heterozygous diploid, competitive growth PMID:22356628
- MSN2: null, heterozygous diploid, competitive growth PMID:22356628
- HFL1: null, heterozygous diploid, competitive growth PMID:22356628
- UGX2: null, heterozygous diploid, competitive growth PMID:22356628
- TIM44: null, heterozygous diploid, competitive growth PMID:22356628
- MRPS9: null, heterozygous diploid, competitive growth PMID:22356628
- VMA8: null, heterozygous diploid, competitive growth PMID:22356628
- CDA2: null, heterozygous diploid, competitive growth PMID:22356628
- MAS2 (mitochondrial-processing protease subunit alpha): null, heterozygous diploid, competitive growth PMID:22356628
- LYP1: null, heterozygous diploid, competitive growth PMID:22356628
- DCP2: null, heterozygous diploid, competitive growth PMID:22356628
- RSM18: null, heterozygous diploid, competitive growth PMID:22356628
- ALG8: null, heterozygous diploid, competitive growth PMID:22356628
- DRE2: null, heterozygous diploid, competitive growth PMID:22356628
- SLM4 (Slm4p): null, heterozygous diploid, competitive growth PMID:22356628
- LSP1 (lipid-binding protein LSP1): reduction of function, systematic mutation set, glucose (0.02%) PMID:34663920; reduction of function, systematic mutation set, glucose (0.2%) PMID:34663920
- DML1: null, heterozygous diploid, competitive growth PMID:22356628
- PMR1: null, heterozygous diploid, competitive growth PMID:22356628
- SPT10: null, heterozygous diploid, competitive growth PMID:22356628
- FAR11: null, heterozygous diploid, competitive growth PMID:22356628
- HEM25: null, heterozygous diploid, competitive growth PMID:22356628
- UTP25: null, heterozygous diploid, competitive growth PMID:22356628
- FLC2: null, heterozygous diploid, competitive growth PMID:22356628
- FRQ1: null, heterozygous diploid, competitive growth PMID:22356628
- PGD1: null, heterozygous diploid, competitive growth PMID:22356628
- LIP2: null, heterozygous diploid, competitive growth PMID:22356628
- MRPS16: null, heterozygous diploid, competitive growth PMID:22356628
- YLR112W: null, heterozygous diploid, competitive growth PMID:22356628
- PPM2: null, heterozygous diploid, competitive growth PMID:22356628
- SPO71: null, heterozygous diploid, competitive growth PMID:22356628
- ATG7: null, classical genetics, sulfur starvation, decreased cell viability relative to wt cells following sulfur starvation; assayed by measuring resu PMID:39138175
- RPS12: null, heterozygous diploid, competitive growth PMID:22356628
- BNI4: null, heterozygous diploid, competitive growth PMID:22356628
- EMI2: null, heterozygous diploid, competitive growth PMID:22356628
- IMP3: null, heterozygous diploid, competitive growth PMID:22356628
- MYO4 (myosin 4): null, heterozygous diploid, competitive growth PMID:22356628
- GRS1 (glycine--tRNA ligase): null, heterozygous diploid, competitive growth PMID:22356628
- SNF4: null, heterozygous diploid, competitive growth PMID:22356628; null, homozygous diploid, sporulation, essential for survival under nutrient-limiting conditions, that is followed by plating back on rich  PMID:42160514
- SYT1: null, heterozygous diploid, competitive growth PMID:22356628
- STS1: null, heterozygous diploid, competitive growth PMID:22356628
- MED2: null, heterozygous diploid, competitive growth PMID:22356628
- EGT2: null, heterozygous diploid, competitive growth PMID:22356628
- MVP1: null, heterozygous diploid, competitive growth PMID:22356628
- IRS4 (Irs4p): null, heterozygous diploid, competitive growth PMID:22356628
- UBA4: null, heterozygous diploid, competitive growth PMID:22356628
- SPC24: null, heterozygous diploid, competitive growth PMID:22356628
- RPL31B: null, heterozygous diploid, competitive growth PMID:22356628
- PGS1: null, heterozygous diploid, competitive growth PMID:22356628
- INP1: null, heterozygous diploid, competitive growth PMID:22356628
- YPL071C: null, heterozygous diploid, competitive growth PMID:22356628
- ASM4: null, heterozygous diploid, competitive growth PMID:22356628
- PEX13: null, heterozygous diploid, competitive growth PMID:22356628
- SMD3: null, heterozygous diploid, competitive growth PMID:22356628
- APS2: null, heterozygous diploid, competitive growth PMID:22356628
- MAM33 (Mam33p): null, heterozygous diploid, competitive growth PMID:22356628
- MPD1 (protein disulfide isomerase MPD1): null, heterozygous diploid, competitive growth PMID:22356628
- YOR268C: null, heterozygous diploid, competitive growth PMID:22356628
- VTC3: null, heterozygous diploid, competitive growth PMID:22356628
- SHU1: null, heterozygous diploid, competitive growth PMID:22356628
- RAD34: null, heterozygous diploid, competitive growth PMID:22356628
- ZNG1: null, heterozygous diploid, competitive growth PMID:22356628
- PAM17: null, heterozygous diploid, competitive growth PMID:22356628
- YSP3 (putative subtilisin-like protease YSP3): null, heterozygous diploid, competitive growth PMID:22356628
- PTC2: null, heterozygous diploid, competitive growth PMID:22356628
- EOS1: null, heterozygous diploid, competitive growth PMID:22356628
- AVT1: null, heterozygous diploid, competitive growth PMID:22356628
- YLR177W: null, heterozygous diploid, competitive growth PMID:22356628
- INO2: null, heterozygous diploid, competitive growth PMID:22356628
- SML1: null, heterozygous diploid, competitive growth PMID:22356628
- DAN1: null, heterozygous diploid, competitive growth PMID:22356628
- EFB1 (translation elongation factor 1 subunit beta): null, heterozygous diploid, competitive growth PMID:22356628
- IRA2: null, classical genetics, nitrogen starvation PMID:2164637
- FPS1: null, heterozygous diploid, competitive growth PMID:22356628
- GRX3: null, heterozygous diploid, competitive growth PMID:22356628
- VPS13: null, classical genetics, nitrogen starvation, rapid decline in viability following nitrogen starvation; viability is restored by expression of Vps PMID:41213228
- THO1: null, heterozygous diploid, competitive growth PMID:22356628
- FIN1: null, heterozygous diploid, competitive growth PMID:22356628
- ATX1: null, heterozygous diploid, competitive growth PMID:22356628
- RRS1 (ribosome biogenesis protein RRS1): null, heterozygous diploid, competitive growth PMID:22356628
- WTM2: null, heterozygous diploid, competitive growth PMID:22356628
- ECM14: null, heterozygous diploid, competitive growth PMID:22356628
- HXT8: null, heterozygous diploid, competitive growth PMID:22356628
- YKL222C: null, heterozygous diploid, competitive growth PMID:22356628
- HBS1: null, heterozygous diploid, competitive growth PMID:22356628
- FUS2: null, heterozygous diploid, competitive growth PMID:22356628
- DSL1: null, heterozygous diploid, competitive growth PMID:22356628
- MAK16: null, heterozygous diploid, competitive growth PMID:22356628
- CYS3: null, heterozygous diploid, competitive growth PMID:22356628
- YIL171W: null, heterozygous diploid, competitive growth PMID:22356628
- CNM1: null, heterozygous diploid, competitive growth PMID:22356628
- RPL4A: null, heterozygous diploid, competitive growth PMID:22356628
- DMC1: null, heterozygous diploid, competitive growth PMID:22356628
- RMD9: null, heterozygous diploid, competitive growth PMID:22356628
- SDS22: null, heterozygous diploid, competitive growth PMID:22356628
- PAU13: null, heterozygous diploid, competitive growth PMID:22356628
- CTF4: null, heterozygous diploid, competitive growth PMID:22356628
- EMA17: null, heterozygous diploid, competitive growth PMID:22356628
- KTR6: null, heterozygous diploid, competitive growth PMID:22356628
- CAF20: null, heterozygous diploid, competitive growth PMID:22356628
- SUA5: null, heterozygous diploid, competitive growth PMID:22356628
- HSH49: null, heterozygous diploid, competitive growth PMID:22356628
- UBP15: null, heterozygous diploid, competitive growth PMID:22356628
- NOC2: null, heterozygous diploid, competitive growth PMID:22356628
- LDB19: null, heterozygous diploid, competitive growth PMID:22356628
- PDP3: null, heterozygous diploid, competitive growth PMID:22356628
- LEU1: null, heterozygous diploid, competitive growth PMID:22356628
- INA17: null, heterozygous diploid, competitive growth PMID:22356628
- UBA1: null, heterozygous diploid, competitive growth PMID:22356628
- ATO2: null, heterozygous diploid, competitive growth PMID:22356628
- MRS2: null, heterozygous diploid, competitive growth PMID:22356628
- RPS9A: null, heterozygous diploid, competitive growth PMID:22356628
- IMO32: null, heterozygous diploid, competitive growth PMID:22356628
- ATR2: null, heterozygous diploid, competitive growth PMID:22356628
- GOT1 (Got1p): null, heterozygous diploid, competitive growth PMID:22356628
- ERG8: null, heterozygous diploid, competitive growth PMID:22356628
- PIF1: null, heterozygous diploid, competitive growth PMID:22356628
- SUP45: null, heterozygous diploid, competitive growth PMID:22356628
- SIS2: null, heterozygous diploid, competitive growth PMID:22356628
- YHR140W: null, heterozygous diploid, competitive growth PMID:22356628
- VHS2: null, heterozygous diploid, competitive growth PMID:22356628
- ASN2: null, heterozygous diploid, competitive growth PMID:22356628
- RPL21A: null, heterozygous diploid, competitive growth PMID:22356628
- EAR1: null, heterozygous diploid, competitive growth PMID:22356628
- YMR206W: null, heterozygous diploid, competitive growth PMID:22356628
- PUL4: null, heterozygous diploid, competitive growth PMID:22356628
- FIR1 (Fir1p): null, heterozygous diploid, competitive growth PMID:22356628
- PEX35: null, heterozygous diploid, competitive growth PMID:22356628
- RPL27A (60S ribosomal protein eL27 RPL27A): null, heterozygous diploid, competitive growth PMID:22356628
- GCD2: null, heterozygous diploid, competitive growth PMID:22356628
- HTC1: null, heterozygous diploid, competitive growth PMID:22356628
- NOT3: null, heterozygous diploid, competitive growth PMID:22356628
- GCN20: null, heterozygous diploid, competitive growth PMID:22356628
- ATP1: null, heterozygous diploid, competitive growth PMID:22356628
- EGD2: null, heterozygous diploid, competitive growth PMID:22356628
- FRD1: null, heterozygous diploid, competitive growth PMID:22356628
- MCA1: null, heterozygous diploid, competitive growth PMID:22356628
- ECM8 (Ecm8p): null, heterozygous diploid, competitive growth PMID:22356628
- CRG1 (S-adenosylmethionine-dependent methyltransferase): null, heterozygous diploid, competitive growth PMID:22356628
- FMS1: null, heterozygous diploid, competitive growth PMID:22356628
- NTG2: null, heterozygous diploid, competitive growth PMID:22356628
- LTE1: null, heterozygous diploid, competitive growth PMID:22356628
- SAT4: null, heterozygous diploid, competitive growth PMID:22356628
- DBP10: null, heterozygous diploid, competitive growth PMID:22356628
- MDM30: null, heterozygous diploid, competitive growth PMID:22356628
- MTC1: null, heterozygous diploid, competitive growth PMID:22356628
- TYR1: null, heterozygous diploid, competitive growth PMID:22356628
- RPL1B: null, heterozygous diploid, competitive growth PMID:22356628
- ERG28: null, heterozygous diploid, competitive growth PMID:22356628
- MDM12: null, heterozygous diploid, competitive growth PMID:22356628
- ATG9: null, classical genetics, sulfur starvation, decreased cell viability relative to wt cells following sulfur starvation; assayed by measuring resu PMID:39138175
- CHO1: reduction of function, systematic mutation set, nitrogen starvation PMID:34663920; reduction of function, systematic mutation set, glucose (0.2%) PMID:34663920
- DRS2: null, heterozygous diploid, competitive growth PMID:22356628
- AIM33: null, heterozygous diploid, competitive growth PMID:22356628
- BDH2: null, heterozygous diploid, competitive growth PMID:22356628
- SNF1 (AMP-activated serine/threonine-protein kinase catalytic subunit SNF1): null, homozygous diploid, sporulation, essential for survival under nutrient-limiting conditions, that is followed by plating back on rich  PMID:42160514
- SLM3: null, heterozygous diploid, competitive growth PMID:22356628
- SHR3: null, heterozygous diploid, competitive growth PMID:22356628
- EXP1: null, heterozygous diploid, competitive growth PMID:22356628
- KES1: null, heterozygous diploid, competitive growth PMID:22356628
- CBT1: null, heterozygous diploid, competitive growth PMID:22356628
- YIA6 (NAD+ transporter): null, heterozygous diploid, competitive growth PMID:22356628
- KHA1: null, heterozygous diploid, competitive growth PMID:22356628
- GTT3: null, heterozygous diploid, competitive growth PMID:22356628
- RAS1: null, heterozygous diploid, competitive growth PMID:22356628
- CMR1: null, heterozygous diploid, competitive growth PMID:22356628
- AMD2: null, heterozygous diploid, competitive growth PMID:22356628
- RPS6B: null, heterozygous diploid, competitive growth PMID:22356628
- CMR3: null, heterozygous diploid, competitive growth PMID:22356628
- PFA4: null, heterozygous diploid, competitive growth PMID:22356628
- NOP16: null, heterozygous diploid, competitive growth PMID:22356628
- AUS1 (ATP-binding cassette sterol transporter AUS1): null, heterozygous diploid, competitive growth PMID:22356628
- CPR3: null, heterozygous diploid, competitive growth PMID:22356628
- NUP116: null, heterozygous diploid, competitive growth PMID:22356628
- TFB4: null, heterozygous diploid, competitive growth PMID:22356628
- UTH1 (SUN family protein UTH1): null, heterozygous diploid, competitive growth PMID:22356628
- ANS1: null, heterozygous diploid, competitive growth PMID:22356628
- YNL028W: null, heterozygous diploid, competitive growth PMID:22356628
- TIF35: null, heterozygous diploid, competitive growth PMID:22356628
- ERV2: null, heterozygous diploid, competitive growth PMID:22356628
- MBP1: null, heterozygous diploid, competitive growth PMID:22356628
- DNL4: null, heterozygous diploid, competitive growth PMID:22356628
- CBP3: null, heterozygous diploid, competitive growth PMID:22356628
- STE2: null, heterozygous diploid, competitive growth PMID:22356628
- GTS1: null, heterozygous diploid, competitive growth PMID:22356628
- RPS22B: null, heterozygous diploid, competitive growth PMID:22356628
- PHO23: null, heterozygous diploid, competitive growth PMID:22356628
- SDA1: null, heterozygous diploid, competitive growth PMID:22356628
- PGM1: null, heterozygous diploid, competitive growth PMID:22356628
- ECM32: null, heterozygous diploid, competitive growth PMID:22356628
- DYN1: null, heterozygous diploid, competitive growth PMID:22356628
- SND3: null, heterozygous diploid, competitive growth PMID:22356628
- GLN1: null, heterozygous diploid, competitive growth PMID:22356628
- YKL097C: null, heterozygous diploid, competitive growth PMID:22356628
- ECM16: null, heterozygous diploid, competitive growth PMID:22356628
- VMA5: null, heterozygous diploid, competitive growth PMID:22356628
- ESF1 (pre-rRNA-processing protein ESF1): null, heterozygous diploid, competitive growth PMID:22356628
- HMG1: null, heterozygous diploid, competitive growth PMID:22356628
- RSA1: null, heterozygous diploid, competitive growth PMID:22356628
- BNI1 (formin BNI1): null, heterozygous diploid, competitive growth PMID:22356628
- ORM1: null, heterozygous diploid, competitive growth PMID:22356628
- SIP1: null, heterozygous diploid, competitive growth PMID:22356628
- SCS22 (phospholipid metabolism-regulating protein SCS22): null, heterozygous diploid, competitive growth PMID:22356628
- MCM22: null, heterozygous diploid, competitive growth PMID:22356628
- EPL1: null, heterozygous diploid, competitive growth PMID:22356628
- STP2: null, heterozygous diploid, competitive growth PMID:22356628
- HKR1: null, heterozygous diploid, competitive growth PMID:22356628
- SCW10: null, heterozygous diploid, competitive growth PMID:22356628
- GPI1: null, heterozygous diploid, competitive growth PMID:22356628
- FIT1: null, heterozygous diploid, competitive growth PMID:22356628
- VAC8: null, heterozygous diploid, competitive growth PMID:22356628
- ATP2: null, heterozygous diploid, competitive growth PMID:22356628
- HSP26 (chaperone protein HSP26): null, heterozygous diploid, competitive growth PMID:22356628
- BLS1: null, heterozygous diploid, competitive growth PMID:22356628
- SYH1: null, heterozygous diploid, competitive growth PMID:22356628
- PUF2: null, heterozygous diploid, competitive growth PMID:22356628
- MRPL39: null, heterozygous diploid, competitive growth PMID:22356628
- ABP1: null, heterozygous diploid, competitive growth PMID:22356628
- SPS1: null, heterozygous diploid, competitive growth PMID:22356628
- GDA1: null, heterozygous diploid, competitive growth PMID:22356628
- BET5: null, heterozygous diploid, competitive growth PMID:22356628
- YRF1-6: null, heterozygous diploid, competitive growth PMID:22356628
- GCD11: null, heterozygous diploid, competitive growth PMID:22356628
- POM152: null, heterozygous diploid, competitive growth PMID:22356628
- SWE1: null, heterozygous diploid, competitive growth PMID:22356628
- MRPL19: null, heterozygous diploid, competitive growth PMID:22356628
- COQ9 (ubiquinone biosynthesis protein COQ9): null, heterozygous diploid, competitive growth PMID:22356628
- SUE1: null, heterozygous diploid, competitive growth PMID:22356628
- TMA22: null, heterozygous diploid, competitive growth PMID:22356628
- SUR1: null, heterozygous diploid, competitive growth PMID:22356628
- ATG16: null, heterozygous diploid, competitive growth PMID:22356628
- TRM44: null, heterozygous diploid, competitive growth PMID:22356628
- SFH1: null, heterozygous diploid, competitive growth PMID:22356628
- MNT3: null, heterozygous diploid, competitive growth PMID:22356628
- LCB1: reduction of function, classical genetics, long chain base-free, starvation for long chain base results in an exponential loss of viability that occurs at a faster r PMID:1556075
- BDF1: null, heterozygous diploid, competitive growth PMID:22356628
- RLP24 (ATPase-activating ribosome biosynthesis protein): null, heterozygous diploid, competitive growth PMID:22356628
- ALD2: null, heterozygous diploid, competitive growth PMID:22356628
- LSC2 (succinate--CoA ligase (GDP-forming) subunit beta): null, heterozygous diploid, competitive growth PMID:22356628
- CLN2: null, heterozygous diploid, competitive growth PMID:22356628
- SLM2: null, heterozygous diploid, competitive growth PMID:22356628
- SCC4: null, heterozygous diploid, competitive growth PMID:22356628
- GAG1: null, heterozygous diploid, competitive growth PMID:22356628
- DSC3: null, heterozygous diploid, competitive growth PMID:22356628
- NUP82: null, heterozygous diploid, competitive growth PMID:22356628
- PMA2 (H(+)-exporting P2-type ATPase PMA2): null, heterozygous diploid, competitive growth PMID:22356628
- STE14: null, heterozygous diploid, competitive growth PMID:22356628
- FPY1: null, heterozygous diploid, competitive growth PMID:22356628
- GYL1: null, heterozygous diploid, competitive growth PMID:22356628
- PEX29 (Pex29p): null, heterozygous diploid, competitive growth PMID:22356628
- MPA43: null, heterozygous diploid, competitive growth PMID:22356628
- RPA12: null, heterozygous diploid, competitive growth PMID:22356628
- MSH1: null, heterozygous diploid, competitive growth PMID:22356628
- PFF1: null, heterozygous diploid, competitive growth PMID:22356628
- YEN1: null, heterozygous diploid, competitive growth PMID:22356628
- LDB7 (Ldb7p): null, heterozygous diploid, competitive growth PMID:22356628
- WHI4: null, heterozygous diploid, competitive growth PMID:22356628
- SCS7: null, heterozygous diploid, competitive growth PMID:22356628
- DMO2: null, heterozygous diploid, competitive growth PMID:22356628
- CIN1: null, heterozygous diploid, competitive growth PMID:22356628
- INO1: reduction of function, systematic mutation set, SC w/out AA supp with His 76 mg/L, Leu 380 mg/L, Ura76 mg/L,, amino acid starvation PMID:34663920; reduction of function, systematic mutation set, glucose (0.02%) PMID:34663920; reduction of function, systematic mutation set, glucose (0.2%) PMID:34663920
- ATP23: null, heterozygous diploid, competitive growth PMID:22356628
- JNM1: null, heterozygous diploid, competitive growth PMID:22356628
- VPS20: null, heterozygous diploid, competitive growth PMID:22356628
- CST26: null, heterozygous diploid, competitive growth PMID:22356628
- KTR7 (putative mannosyltransferase): null, heterozygous diploid, competitive growth PMID:22356628
- YGR122W: null, heterozygous diploid, competitive growth PMID:22356628
- NOG1: null, heterozygous diploid, competitive growth PMID:22356628
- BEM3: null, heterozygous diploid, competitive growth PMID:22356628
- RPL3: null, heterozygous diploid, competitive growth PMID:22356628
- SYG1: null, heterozygous diploid, competitive growth PMID:22356628
- YSY6: null, heterozygous diploid, competitive growth PMID:22356628
- NOP19: null, heterozygous diploid, competitive growth PMID:22356628
- LDO16: null, heterozygous diploid, competitive growth PMID:22356628

Phenotype: starvation resistance: decreased
The level of resistance to starvation conditions.
Child terms with annotated genes: starvation resistance: decreased (glucose) (1)
